Organism: Rattus norvegicus
Source: Rat Genome Database disease ontology annotations
Evidence codes: ISO sequence orthology

Genes annotated directly (1):
- Celf2 (CUGBP, Elav-like family member 2): ISO from OMIM; ISO from ClinVar PMID:25741868

Disease: developmental and epileptic encephalopathy 97
A developmental and epileptic encephalopathy characterized by onset of seizures in the first months of life that has material basis in heterozygous mutation in the CELF2 gene on chromosome 10p14.
Identifier: DOID:0070383
Synonyms: DEE97; early infantile epileptic encephalopathy 97
Parent terms: is a autosomal dominant disease; is a developmental and epileptic encephalopathy
